COLO 829
Homo sapiens, Harmonizome dataset Klijn et al., Nat. Biotechnol., 2015 Cell Line Gene Expression Profiles

disease: malignant melanoma (Cell Line Ontology, CLO_0002563)

Set type: cell line
Association: gene-cell line associations by differential expression of gene across cell lines
Measurement: gene expression by RNA-seq

High expression (1200):
S100A1, PIGY, TRIM32, NOAZFP, RENBP, ARMCX6, DUSP10, UQCC5, OAF, ZNF394, TUBB4A, OXSM, TMEM115, ZSCAN21, ATP6V1F, ARHGAP5-AS1, S100A13, ELP6, NDUFAF3, DYNLT3, SLC27A3, VEPH1, PRR34, OST4, FMC1,
MRPL50, CDK2AP1, GDF11, URM1, RPP25L, SSBP1, ZNF174, PCNP, CHURC1-FNTB, LOC100132215, ACP5, NDUFA8, ZNF189, RDH5, G6PC3, FNTB, POLR2F, PRR34-AS1, BLOC1S1-RDH5, RNF7, THTPA, TOMM7, CHKB-DT, CRTAP, CMC1,
NDUFA11, NPAS1, TMEM256, ZNF654, GLMP, OSTC, ZNF79, LOC100289097, PCGF1, RNF113A, PES1, SCFD2, DYNLL1, TMEM230, WWTR1, SNX17, MRPS33, TOMM5, ZC3HC1, DNAJC30, MIR4647, DNAJB7, TMEM14C, ATP6V1G1, MIA-RAB4B,
BTG1, TCEAL8, AGA, BFAR, MT-TP, SIGMAR1, SDCBP, MCAT, NDUFB2, ATRAID, CBX8, CCDC50, ANXA5, BLOC1S1, NAB2, FAM86DP, CTHRC1, TXN2, MPG, RPL37A, XYLB, ADH5, ABCG5, LOC100506207, MIF,
POLR2L, SAT1, LAMTOR3, RPL36AL, MIF-AS1, NPR1, STMP1, FIS1, C7orf25, RBX1, NHSL1-AS1, GPX1, C19orf53, THOC7, OSBPL10, AP1S2, SERPINE2, CDPF1, CINP, SNU13, UQCR11, VEGFB, EIF4EBP1, SEM1, PHF23,
BEX3, NIT2, RAB5B, ZBED8L, COX7B, COA3, LAMTOR4, GGNBP2, MRPL17, EDF1, TSC22D4, NAGLU, TMEM101, SLC35B2, SELENOH, MRPL40, PTRH1, NDUFAF8, LSMEM2, PSMB7, TMA7, LOC100132352, EHBP1, ALDH1B1, TBC1D10A,
CGGBP1, CD63, TBC1D7, BCAS3, SMO, C9orf85, PARVB, RNASEK, DDT, THBS2, LRGUK, UBL5, DDTL, SMIM26, RAB13, MAD2L1BP, ARF5, PLTP, FBXO7, SLIRP, PSEN2, RPL29, GNG10, CRIPT, TRIB2,
TSPO, VKORC1, PLEKHB1, MIR4709, NPC2, ZNF619, CCDC71, CNOT4, CYB561D2, RPL24, SNRPD2, TEKT4P2, ARLN, DTD1, RPS15, COPS9, ATP5F1E, ZNF584, ADCK2, TEX10, RNASEK-C17orf49, TMEM17, MAX, NDUFB6, ELOF1,
NR4A2, ZDHHC24, SAT2, LOC100130093, ITGA10, ZSCAN26, ZNF16, NENF, FRMD4A, CBR3, ATP5MJ, APTX, SH2B3, JMJD4, ATP5MC1, CNPY2, ZNF358, RAP2B, B9D1, MKRN1, TRUB2, LOC642236, COX7A2L, NBDY, ACAA1,
ZNF398, TP53RK, DYRK3, SLC25A26, SPRY2, NMD3, WDR82, TGDS, UQCR10, ZNF416, IP6K1, NUDT9, KLHL20, SWI5, CBY1, SYCP3, ANKRD54, RWDD2B, TEX264, NDUFB2-AS1, AP5S1, ZBTB11-AS1, SHISA4, SPACA9, FIP1L1,
ATOX1, ZNF226, WDR26, PHPT1, GRSF1, KAT2B, SMIM30, SUMF2, CARD19, P3H4, ARPC1B, SAP30, TMEM177, TIMM50, DNAJC25-GNG10, INPP4B, HR, MRPL44, SCO2, WDR25, RNF2, CNBP, TNFRSF19, MRPS11, NDUFA1,
PRDX4, SLC25A11, TCEAL4, HYAL2, NME1, ROMO1, CHCHD6, PTRH2, PTPA, MANBAL, DLGAP1-AS1, NTPCR, ETV4, USP19, MORN2, GEMIN6, NOTCH2NLA, DPP7, KLF9, CHPT1, NDUFB1, TRMT10C, NUP50, MRPL24, EGLN1,
TAF10, ARF4, TMEM60, UFSP1, MT-CO2, SMIM7, RXYLT1, TMEM121, FHL3, DOLK, MICOS13, EXOSC7, TMEM229B, GABARAP, COX17, BRI3, MT-TK, WDR83OS, ANKRD50, SLC27A1, GRHPR, RPL34, CHCHD5, NR1H2, TSPAN14,
ATP5MF, PCMT1, EIF4E2, CTSZ, ST3GAL4, PET117, SLC44A1, ZNF14, PCBP4, SPCS1, DET1, DYNLRB1, CAPN3, ABHD14A-ACY1, PGM5P2, ETV5, BCL2L13, IFI35, PFDN5, TOMM22, CYREN, MGST2, SMUG1, NINJ1, POMP,
TCEAL9, AGK, STAG3L4, KDELR3, HDHD5, RAP1GDS1, WDR13, HDDC3, VGF, GDF15, DAD1, BIN3, SLMO2-ATP5E, MRPL41, ERP44, ENOPH1, LSM7, MRPS18C, ANAPC11, INTS12, CBR1, SPRY4, FUNDC1, SLC37A3, SNRPB2,
PCAT6, MIMS1, ANAPC13, ZSCAN2, RPL41, LONRF1, ZNF2, C14orf119, MON1A, EEF1G, TTC5, KIAA0930, MPZ, ZNF672, BCL2A1, ARV1, RNF144A, CBR3-AS1, SMU1, GPNMB, CNIH4, KHDRBS3, SDHC, ATOSB, LBX2,
NFKBIE, CTNNB1, NDUFA3, RABIF, TRIAP1, ATG101, GPR62, SLC38A6, ZBTB11, RPL36A, HEY1, BBS12, TMEM147, SPIN2A, WDR91, THAP6, USP27X, SEC61B, PSMB4, CFAP20DC, RPL35A, LOC100134091, PIP4P2, TRPT1, PLEKHA4,
SLC24A5, CNIH3, DPM3, RPSA, ZNF225, METTL9, ZNF697, TBL2, ZNF200, MAN1B1, LOC100506459, NEDD8-MDP1, ARL6IP4, SELENOK, CCDC106, SEMA3B, HLA-F-AS1, LOC100506354, ABHD17B, ZNF408, PROS1, ZMYM5, MOSMO, FRMD6-AS1, PFKFB4,
SNORD83B, ARL2, MRPS21, ACY1, INPP5F, ZNF574, METTL23, GLT8D1, TRAF3IP2, PIR-FIGF, TNFRSF14, CNP, MPLKIP, ZNF484, PIR, PRAF2, FAM167B, SNHG16, COL9A3, CHMP5, PHF5A, WDFY1, MT-TE, EIF1B, RPS6KA5,
SRD5A3, ZNG1E, CDK2, WDR83, GLUD2, RPL14, RPS27L, DLEU1, SPRYD4, SEC24B, ARHGAP5, GEM, ELK1, TMEM179B, VAT1, LBX2-AS1, CAPS, RASSF3, ZNF771, LOC646778, ATP5MC3, MRPL42, RMP64, ATP5MF-PTCD1, TNKS2-DT,
LYRM4, SLC25A51, CPNE5, SSR4, ZSCAN16-AS1, CHURC1, C6orf62, ZKSCAN5, TBCA, ARMC10, ZNF555, MSRB2, ZNF627, COPZ2, LOC100133286, NCK2, APOC1, COPRS, DGUOK, SPAG8, NDUFA6, VPS72, DCTN6, RPL38, PRKCD,
RTL8C, DEXI, MIR611, MTLN, MT-CO1, BBLN, TXNL4A, POLR3K, COX6B1, SMIM11, FBXO8, TMEM250, TWF2, NDUFV3, SNORA65, TMEM117, TSPAN10, ASH2L, PTCHD3P1, MED19, AP1S1, NUP50-DT, FRG1, NDUFAF5, PMEL,
GZF1, IMMP2L, NEIL2, MSANTD3, LUZP6, MTPN, BACE2, SEC31A, AGAP2-AS1, ARMCX5, ZMAT5, RIPK4, HMG20B, GAL3ST4, RPL31, PSMG3, RPL6, RAB7A, MRPL27, ETV2, POLR3H, STRADB, PEX12, MRPL53, IFT56,
MTERF1, RNF114, COMMD7, BMS1P20, LINC01278, RNF216P1, SMIM29, MYNN, SND1, DRG1, CDIPT, MXI1, DCTD, GNS, YAE1, GUK1, NEDD8, ABHD14A, HS1BP3, DHRS4, DBP, KLHL7, TRAPPC2L, ATP5PF, IFTAP,
NDUFA7, MRPL45P2, MLANA, TCTA, PACC1, GPR137B, LRRC23, SLC16A6, UQCRC1, STIMATE, ARRDC3, MKLN1-AS, C1QBP, ISCA1, MIR4754, NIPSNAP1, RPS10-NUDT3, CNPY4, GNAS, ERBB3, PRDX6, RPL7A, LOXL4, SLC25A4, SEC11A,
DUSP6, PQBP1, ZNF112, RPL39, CRIP2, SLC6A8, MITF, EXOSC4, ELOB, SDC3, SYNGR1, SLC35B4, HTR2B, UBB, GAR1, S100A6, TBC1D19, GALT, RFXANK, COA1, ARMCX3, CDC26, STKLD1, CHMP2A, TIMMDC1,
C3orf38, NGLY1, SGK1, NAXE, CDKN1A, CD320, RGS5, ETFB, OPN1SW, TFAP2A, TRAPPC1, ESD, ATP6AP2, SPEF1, ZFAND5, RTL8A, RFTN2, LOC100289098, RPL23AP82, C1orf56, CNPY3, EXOSC3, LAMTOR2, TIMP1, SSNA1,
HBP1, ATP6V1E1, CREBL2, PIGC, L3MBTL2, PFDN4, CADM4, PPP3CA-DT, TIPRL, NSG1, NPRL2, KCNAB1, AGBL5, TMEM14B, TTYH1, METAP1, LOC100129034, RPL35, NKIRAS2, TMA16, ALAD, C2orf76, DHRS4-AS1, TP53I13, TOR1AIP2,
IDH1-AS1, LINC00673, MFSD12, MIR3911, AZI2, KAT14, MDS2, FAM162A, CITED1, ATP5MC2, ZNHIT1, BDH2, METRN, MRPS17, IFITM3, MDP1, OTUD7B, NDUFA13, PMP22, GLIDR, RPL36, ZNF343, NHSL1, CYP2U1, DUSP4,
MLX, PFDN2, FAM120AOS, TMEM258, SRRD, ALKBH2, MT-ND6, IGSF8, STIMATE-MUSTN1, NDUFC1, AP2S1, TMEM203, SCARB2, NUDT3, ACOT13, SAMM50, FKBP10, RAB34, MREG, CPQ, RANGRF, FRG1BP, ARNT2, SOD1, USP6,
FXYD5, GXYLT2, RPP14, RNF187, PIGP, SEC22A, GSTO1, POMZP3, COX16, CYP27A1, AIMP1, CYCS, TAMALIN, TSNAX, ABHD10, PABIR1, ARFIP1, TUBA1A, DBNDD1, LINC00963, POLR2I, TIMM9, RAB38, HPS4, STOML2,
SDAD1, ZNF616, LOC729162, PWP1, CCNQ, LOC283335, LOC100147773, CPOX, USP4, LYPD1, HPS5, SENP3, LYRM9, PIM3, SERGEF, AAMDC, SACM1L, NOA1, MOB1B, CLTA, ZNF746, LGALS3, BOLA3, ZNF160, HSD17B10,
PIN4, ZCCHC17, LYSET, F2R, UROS, ZNF688, DNAJC19, GPD1L, MRPL32, VMA21, RSPH9, SNORA71E, GDF1, CETN2, IFNGR2, NAA80, UTP3, NKRF, ZNF706, DNAJA1, STXBP1, MIMS2, PYGB, TEAD2, GLB1L,
TUBB2A, GHDC, COMMD6, APOO, USE1, ALKBH4, CREM, C1QTNF9B, PET100, G3BP2, DHX30, RPL18, UBAP1L, LYST, SNORA69, HRAS, ORC5, MOSPD3, SIRT4, PRMT2, TUSC2, GPM6B, KRT10-AS1, SHISA5, ZNF658,
TXNRD3, RPL26, EGFL7, LAMTOR5, VPS25, NMRAL1, MAP2K2, PSMD6, CHID1, MCRIP1, RNF13, TSPAN31, NAA20, NME2, COMMD9, POLR1H, LOC283788, R3HCC1, LOC100506990, NTMT1, RAB5C, TPMT, SULT1A3, CHSY1, FASTKD5,
RPL36A-HNRNPH2, RPS10, MIR1282, CCDC51, SARNP, GSN, IFT46, SYNJ2BP-COX16, TMCO1, NME1-NME2, DESI1, ST13, MRPS18A, ST6GAL1, IMPDH1, PHACTR1, NOS3, PTRHD1, PCOTH, PINX1, LOC642441, UBE2R2, ZBTB6, GYG2, IGBP1,
MT-ATP8, CSGALNACT1, ARL14EP, HMGXB4, GPR39, SAP18, TRPV2, LINS1, LOC100506321, SSR2, RPAIN, TMEM256-PLSCR3, SLC25A35, ZNF668, RPL27, DIRAS1, GAS6-AS1, ENTPD3-AS1, WDR45, MORF4L2-AS1, EIF2D, MT-TS1, MOK, RNF185, DNASE1L1,
PDHB, ATP5F1EP2, ZBTB22, ZNF140, TRMT112, BUD23, TNFSF13B, COX5B, FKBP7, NDUFS5, RAG2, VMA12, ARL6IP5, TOMM6, NAA38, MRS2, TMEM219, RPS7, ZFYVE1, IRF2, HAPLN3, MYD88, TSPAN4, METTL26, RNF31,
DNAJC4, KCTD6, PHC2, GNAI2, IFI16, SLC35A5, MYDGF, CA11, ZNF282, YWHAEP1, SERF2-C15ORF63, CLDND1, ASAH1, REX1BD, NCBP2, SHC4, MIR4461, MIEF1, FXR1, ZNF74, GPR161, RABL2B, BORCS8, RPL13AP5, CERS1,
TMC6, ZBTB1, TRAPPC5, NSMCE1, DPM2, PAPSS1, FKBP1A, NDUFB3, GSTZ1, PNCK, RNU7-1, SLC35B3, ZCCHC7, AMZ2, UBL3, ZNF444, CBX3, TMEM109, TIMM8B, RPS19BP1, SLC25A38, RCN3, LOC728715, DUSP14, HEXIM2,
PLOD3, MRPS14, YTHDF2, OSGEPL1, DEGS1, BCKDK, SNX25, NCS1, RNF167, FAM220A, ZBTB45, PLRG1, RRAGA, MRRF, COXFA4, AEN, TRIR, TFB2M, ZNF622, ZBTB33, TMEM134, GLRX2, MORF4L2, ZNF624, PSMD10,
CSPG4, ZNF526, FAM89A, TZMP1, ARL2-SNX15, CD22, PFKM, FHIT, ST3GAL5, RPS29, MKKS, GAMT, POLR1D, TNS2, CALU, MTX1, TMX4, YPEL5, KBTBD2, EAPP, BCAP31, PARK7, PFN2, BLVRA, LYPLAL1,
ATP5MK, SNAPC2, RRP8, CRLF1, IL6R, ITGB5, ERCC1, RAB3A, NQO2, BOLA2B, TRIM4, BUD31, AIMP2, RAB9A, GET3, MTIF3, DYNC1LI1, SCARB1, DTD2, SLC31A1, ARPC1A, LSM10, MRPL12, MMAA, SNORA68,
APOBEC3C, FCER1G, SLC25A17, FAM174C, CERS5, ZNF428, ABHD17C, SERF2, LOC338667, ST6GALNAC2, BRD3OS, AKAP6, LDLRAD3, ERF, TUBB3, P2RX6, TXNDC17, BICDL3P, PARN, ZNF12, PSMB5, PRCP, POLR1E, ATP6V1B2, USP46-DT,
CERCAM, NR1D1, MRPS6, ZMAT3, ZNF184, RPS27, NPR2, LOC100129931, EIF5AL1, PHLDA3, CRELD2, NKAPP1, APEH, IER5L, SRPK2, HTRA2, BAMBI, NGRN, TMEM223, SNTA1, MRPL48, CTSF, OSER1, SLC33A2, SCOC,
TAF1A-AS1, FBXL9P, CHMP6, PDAP1, MOAP1, COPB2, TMEM164, CLCN3, SUPT4H1, ST7, RBM18, POLDIP3, ACVR2B-AS1, INPP5K, LOC730257, TIGD4, FHL2, LIPT1, TPP1, SLC25A1, CPT1C, LAMTOR1, BET1, DUBR, LSM12,
SNX10, RPL19, ZNF768, PIGH, HMCES, EIF2B2, SURF4, ADISSP, LOXL3, HPRT1, ABHD6, POLR1C, TACO1, CRYZL1, POLR2H, SOAT1, MKLN1, MAMSTR, HSD17B11, ATP6V0C, SDHAF2, SNRPG, NPAS2, NUDT17, RRP7A,
APOE, ZNF571, TGFA, TOPORS, MACROD1, DNPH1, ZNF77, KLHDC8B, PMPCA, NOCT, LAMP2, NDUFB7, RHBDD2, NAA35, IFITM2, TOP3B, MRPS24, DPF2, GNG7, NT5C3B, ERP29, LOC283588, FUNDC2, ZNF20, LPAR6

Low expression (404):
WDR11, MMACHC, DDX46, SMCR8, SMPD3, PHACTR4, ANKRD12, ANKHD1, POLR3A, LOC344967, EDC4, PYGM, NIPBL, ANKHD1-EIF4EBP3, CASP8AP2, NRG4, GOLGA2P5, TRPM7, BDP1, ARID3B, SNORD12B, CNOT1, BTAF1, CMYA5, SLTM,
PRDX1, PTCH2, DHFR, LOC100505951, RFC1, EMC3-AS1, KMT2A, WASHC2A, PWWP2A, SMG1P7, TAS1R3, FLJ38717, BRD8, NFKBID, PPIP5K1, VPS13D, INO80, HMGA1P8, SMG1, MDC1, SPEN, OXTR, JPH3, ICE1, AGAP5,
KMT2C, STK38, CRAMP1, CATSPERQ, BPTF, FRYL, PCNT, PPP1R12B, TENT4A, DIAPH1, PHIP, TCOF1, KAT6B, SETD5, RSKR, CALML4, LOC100288069, CENATAC, LOC100508782, SRRM1, PCF11, C15orf62, MIR647, BIRC6, VHL,
LOC284009, CEP192, SNORD18B, BMS1P4, ZNF514, ICE2, TSSK6, CCDC17, PRDM2, RFESD, CCDC163, MKI67, LRIG2, LIME1, KIF2A, ARHGAP11B, BTBD1, MTF1, PLA2G4B, SRRM2, TGM1, PDXDC2P, PARGP1, PROSER3, LARP1,
KMT2B, FANCD2, REM2, CSNK1G1, HECTD4, C9orf163, MTOR, C2CD3, STRIP1, ZNF609, CEP152, EEF1AKMT1, LOC100506276, NOM1, CREBZF, RAD50, SLX4, SLC22A20P, CCDC18, HIPK1, UPF2, TMEM42, SZT2, MAML1, KNTC1,
NUP155, SON, NSD2, ATAD5, CHD2, GGA3, BOD1L1, GBF1, HERC1, SLC38A1, MIR570HG, ZNF833P, CTAGE7P, PRORSD1P, PFN4, LOC100288637, PCSK7, FAM193B, MIR564, MNMIP1, POLE, RBM33, IL18BP, DROSHA, ANAPC4,
TMEM240, POU2F2, DDX11, UCP3, SNORA60, KIF20B, LOC145694, HOOK2, VPS13B, LCOR, CDAN1, AFG3L1P, FOXO6, OVGP1, PNLDC1, LOC731605, SPTBN5, RBBP6, TRAPPC10, RICTOR, LCK, LINC01176, KNL1, DIP2A, NOXRED1,
TNRC6A, SPRN, TRIM66, LGALS4, NCAPG2, CCDC150, PHLPP2, REV1, HAUS2, LEMD3, HCFC1, SIPA1L3, NSUN2, SLC23A3, ZSCAN29, LOC100129216, REL, HERC2, ZNF292, MAN2A1, KMT2D, CSPP1, ZWILCH, LINC01347, TBX21,
OTULIN, MAP3K14, KIF28P, RRM2, GEN1, ABCC6, LINC00174, PRRC2C, CEP72, PAXBP1, NR2C2, SRD5A1, LIMD1-AS1, AGL, NFATC2IP, LOC100130548, LPAR2, SLC35A3, OPA3, SRSF4, LIMD1, EP400, MIR3176, PNN, CEP85,
ARHGAP27P1, CHAD, DNAJC9-AS1, ANKRD11, APC, MUTYH, FANCA, SFSWAP, USP49, MIR4517, LOC150776, NCOA6, SMNDC1, XRCC2, MAPK8IP3, LATS1, HTT, GPATCH8, NEK3, KCND1, VEZF1, MAN1A2, NUMA1, VPS13C, CCDC186,
NRIP2, IGHMBP2, LINC00526, SNRNP200, CEP120, VMO1, MIR637, MT-TS2, ARFGEF1, CAMK2G, RBM15, LAMB2P1, SLK, RAPGEF6, BEND3P3, PNISR, PROB1, GCC2, CPSF1, VPS39, RPL23AP64, TONSL, NPIPA2, SNORA13, VAMP1,
LOC100129917, CFP, CCDC93, SMARCC2, SIPA1L1, LOC100129215, USP37, EXOSC10, LMBRD2, DLK2, CREBBP, GP1BA, SCAF4, KIF23, PAXIP1, MYO9B, CHUK, LY6G5B, SMIM15, CANX, HERC2P9, NFRKB, CYB5R4, SPC24, KIF22,
GCN1, LOC100130428, ARID1A, ABHD3, PHYKPL, RAD52, TSC2, SLC7A6, NEMP1, RALGAPA2, TTLL3, USP24, USP34, MYO9A, LOC642846, NAPG, DHX38, COG4, HYCC2, ERMAP, MRPL42P5, TMEM238, MAST4, IPO11, NBPF8,
GOLGB1, LOC100134822, DNAAF10, MINDY2, DNA2, MRTFB, PDZD8, MICAL2, TERF2, VPS13A-AS1, LOC100129033, NEIL1, AP4E1, TCERG1, ZNF767P, GSDMB, ZNF488, PPP4R1, OTUD3, MAPK9, ZDHHC11, SIN3A, GNG13, RSPH4A, NDC1,
SMG9, EML6, ASXL1, NKTR, LILRB3, TLE3, LOC100132356, SLC6A9, CENPE, CATSPER2, GCHFR, LRP5L, GSE1, SNORD103B, DGKE, CEP295, CLSPN, MIR3916, SAMD12, BRCA2, PKD1P1, CDH23, ERN1, PTPN18, GPATCH1,
ADAT1, CCNL2, PDZK1, CMIP, SLC7A6OS, CKAP5, MIR548AA1, POLQ, SMC6, ZC3H12A, ROCK1, FAN1, PHAF1, MSS51, NPIPA3, SLC25A41, HP1BP3, TTC7A, TMEM88, MED23, KLRA1P, MTMR12, RSPRY1, SETD1A, NPIPA1,
WASF2, SPDL1, ZNF587, SNORD98
